Gene set: MP_ABNORMAL_CIRCULATING_GLUCOSE_LEVEL
Species: Mus musculus
Database: MSigDB 2026.2.Mm, Mammalian Phenotype Ontology
Description: any anomaly in the concentration in the blood of the major monosaccharide of the body
Exact source: MP:0000188

Members (1205):
Bmp4, Mark2, Ptpn11, Stim1, Eml1, Gng13, Kiss1r, Fgd5, Sec23b, Tbc1d4, Trim55, Nat8f2, Kcnh6, Fastkd5, Slc5a1, Fgf21, Eif2ak3, Prdx3, Dcun1d3, Mettl6, Fgf23, 4930563E22Rik, Cd33, Hif1an, Tlr3,
Cyb561a3, Lpcat3, Arf2, Prlh, Fshr, Rnf10, Psg22, Tns3, Noct, Robo4, Brat1, Edn2, Adipoq, Parp1, Mgat4a, Ffar4, Fyn, Usp15, Stx6, Dbnl, Dlgap2, Ylpm1, Dnajc5g, Agpat2, Gpn1,
Rph3al, Mgat5b, Erc1, Mettl18, Dnajc3, Pdpr, Insr, Steap3, Ncoa1, Sgms1, Casp4, Exoc6, Rnf213, Lrrc41, Nras, Cry1, Nr2c2, Slc52a3, Traj18, Thrb, Lztfl1, Golt1a, Cybc1, Timm44, Sidt2,
Krtcap2, Zfp36, Stx16, Foxo6, Mss51, Jup, Bag3, Cdkal1, Cort, Gtf2ird1, Qsox2, Sdhb, Faf1, C1qa, Cbx6, mt-Tl1, Cthrc1, Cyp4b1, Acads, Aspa, Gpi1, Neurod1, Cxcl9, Tfap4, Sik3,
Prkaa2, Usp47, Atp13a3, Cpt1a, Vax1, Syce1, Scamp2, Nnt, Ccdc88b, Tmem18, Gabra2, Ncor2, Zfp961, Coq8b, Pik3cb, Gcg, Spp1, Dgat1, Baz1b, Uprt, Atp8b1, Magel2, Myorg, Adad2, Gigyf2,
Ppard, Hsd11b1, Slc22a1, Gsk3b, Lypla1, Cpb1, Fbxo11, Ctsb, Vkorc1l1, Topors, Pptc7, Ndrg1, Rph3a, Cidec, Klf16, Rilpl1, Csf2, Plpp7, Iqsec3, Ercc1, Crbn, Wfs1, Col1a1, Clcn1, Zmym2,
Epg5, Nrcam, Fndc4, Eif4g2, Aqp7, Stk38, Cyb5r4, Wdtc1, Ctss, Izumo1r, Slc38a3, Camk1, Msi2, Mpz, Mrpl51, Cep126, Sptssa, Cxcl14, Gpatch4, Slc25a13, Ppargc1a, Insl5, Prkab1, Dlgap4, Sox21,
Evl, Ogt, Mc2r, Arid1b, Clic5, Cacna1e, Acsl5, Cacna1b, Cep57l1, Stx19, Atf4, Ghrhr, Pfdn6, Pttg1, Fgl1, Npbwr1, Pfkfb2, Sis, Hoxc12, Duox2, Acot11, Cast, Asxl1, Ky, Med11,
Pcsk5, Trap1, Lipe, Wwox, Fto, Irs1, Hsd17b1, Sgf29, Neurog3, Clcn3, Nemf, Myh10, Gpr45, Or10p1, Vsig8, Sox30, Bud23, Nfic, Tex101, Afmid, Kif21a, Gpr26, Zdhhc2, Abcc8, Impact,
Ciita, Il4, Acadm, Cyth3, Adra2a, Ap4e1, Chn1, Mir184, Setd5, Fbxl19, Mep1a, Pus7, Cyb5r3, Gcgr, Gkn2, Epb41l4a, Nudt13, Rps6kl1, Osm, Cd36, Vsig4, Mir203, Rad51ap1, Hipk3, Pex1,
Cpt1c, Nae1, Il6, Mapk8, Baz2a, Bach1, Pla2g1b, Bmal1, Faah, Vgf, Lcp1, a, Ldlr, Fnip1, Wdr13, Rilpl2, Crtc1, Herpud1, Fmo5, Mpp3, Enc1, Apoc3, Mir378a, Trarg1, Fah,
Zfyve19, Sln, Gramd1c, Znhit2, Hmgcr, Irx3, Gpnmb, Socs7, Ptpn1, Bach2, Dbil5, Helz2, Lbp, Slx4, Nacad, Atf2, Inpp5k, Slc24a5, Egfem1, Pdx1, Epm2a, Avpr2, Cacna2d3, Adcyap1, Mpg,
Nek11, Igf2bp2, Pdyn, Got1, Hacd2, Kl, Npy1r, Rarres2, Or12d17, Tmem263, Slc25a46, Bad, Klb, Mon1a, Macir, Apmap, Paupar, Atxn2, Vwa8, Rfx7, Pygl, Abcg5, Hadhb, Dlx4, Dlk1,
Esr1, Icam1, Ubr1, Farp1, Csnk1g2, Crtc2, Rbp1, Actb, Tmem260, Mc4r, Slc9b2, Sbf1, Rasa3, Dennd5b, Sytl4, Ghr, Abcc5, Slc37a4, Parvb, Ehf, Triobp, Tnfaip3, Bivm, Ercc5, Dbh,
Rin3, Tacr2, Spart, Arpc5l, Rab37, Tbx19, Cluh, Zfp513, Efna5, Mapkapk2, Pycr2, Runx3, Gckr, Ppara, Slc39a4, Cxcr3, Marchf6, Glp1r, P2rx2, Tmtc4, Sec61a1, Pkn3, Slc30a8, Hsf5, Mrpl39,
Zbtb43, Pou3f3, Rapgef3, Thap12, Acap1, Alms1, Pudp, Cep19, Ctsa, Tmem240, Rrp8, Lpin2, Tmprss2, Cdk4, Ghrl, Zfp503, Gnmt, Itga8, Cfb, Fhip1b, Cldn13, Ppa1, Clcnkb, Ogn, Camsap3,
Prss8, Tmt1b, Nucks1, Klk14, Knstrn, Adcy3, Dtnbp1, Tnik, Jakmip2, Plpp4, Hycc1, Dnajc30, Hltf, Pank1, Sh3tc2, Abhd15, Ninj2, Cbx5, Dynll1, Vti1a, Pomgnt1, Nsun5, Mkrn3, Stxbp3, Kctd1,
Cenpo, Zfp595, Inppl1, Mcu, Mpv17, Gnao1, Rab11fip1, Patl1, G6pc1, Bbs5, Vezt, Abhd11, Trhr, Retreg3, Nrsn1, Suco, Igsf11, Cebpa, Cnot6l, Ezh1, Vtcn1, Prex2, Ccdc80, Hspb3, Taf15,
Ccnd2, Nkx2-2, Lzic, Slc35d1, Mgme1, Sphkap, Bhlhe40, Plaat1, Bag2, Sorbs2, Gls2, Aifm3, Neurl2, Arel1, D630045J12Rik, Snx15, Zmpste24, Man2b2, Slc2a2, Gstt1, Alx3, Ghrh, Defb20, Gpr39, Cyp19a1,
Ppm1l, Cldn12, Gpr12, Osmr, Igf1, Ocstamp, 4833411C07Rik, Ralgapa1, Steap4, Grhl3, Hnf1a, Usp36, Rapgef4, Slc29a3, Phip, Zfp616, Fam184b, Ncoa3, Gt(ROSA)26Sor, Trip13, Gsk3a, Snrpn, Zfp558, Anxa3, Prf1,
Acsm2, G6pc2, Dnajb9, Atrip, Inhba, Plcz1, Minar2, Rbm6, Trpc4ap, Ankib1, Mbd6, Fabp3, Spryd7, Adipor1, Ccdc28b, Cdc34, Tspan13, Hpse2, Gdpd2, Abi2, Arnt2, Clock, Agpat1, Pskh1, Pik3r2,
Dnase1l2, H13, Kcnj11, Twist2, Senp2, Strn3, Cdk5rap1, Stat4, Nol8, Rims2, Sptb, Nt5dc3, Abcg2, Wdr45, Oasl2, C1qtnf7, Ccdc3, Coq6, Trp53inp1, Dnajc15, Baz2b, Svep1, Pigz, Brpf3, Fbp1,
Whrn, Rraga, Nlrp1a, Sik1, Prkdc, Pnpla2, Abcd3, Atp10a, 2010003K11Rik, Npy6r, Abcc9, Txnip, Klf15, Jam3, Ppp1r3b, Eif2b5, Adipor2, Acadvl, Oca2, Cdo1, Rpa1, Fstl1, Nrn1l, Oxct1, Tenm4,
Scd1, Tiparp, Cilp2, Agap2, P2ry14, Tlr4, C2cd5, Ccdc51, Cblif, Apoa2, Sap30, Xaf1, Pou2af3, Parg, Ccdc120, Mars2, Snca, Crh, Tex2, Nos2, Thra, Nobox, Angptl6, Prag1, Sfxn1,
Fam221a, Tnni2, Uri1, Ltbp2, Rasa1, Fbxo2, Btbd9, Rnf216, Slc44a4, Crx, Mrpl22, Mapk14, Hyal3, Trim39, Slc27a5, Ffar1, Zbtb20, Mapk15, Tnks, Elmod1, A830018L16Rik, Synrg, Cpe, Prkab2, Pdlim4,
Ciroz, Exoc3, Gk, Gcn1, Ppp2r2b, Hmgb1, Nfe2l1, Gpr82, Clu, Rspo4, Kcnh3, Carmil2, Tnni3k, Prpf6, Ctf1, Pik3c2g, Ipp, Ywhab, Glis3, Srp9, Sstr5, Rbm4b, Glmp, Foxo1, 1700030J22Rik,
Herc1, Acss1, Fbf1, Glo1, Tmprss6, Mocs2, Dusp4, Tmem79, Mapk13, Lmna, Arrdc3, Cldnd2, Lpar1, Qsox1, Hyal6, Rnf115, Skor1, Slc39a8, Fabp4, Cenpe, Zfp787, Hcfc2, Ift88, Wdr6, Trip10,
Spns2, Ptch2, Alkbh7, Plscr3, Cxcr1, Evi5, Masp1, Kcnip1, Polg, Lamp5, Sirt3, Tox4, Pitpna, C3, Washc4, Rras, Rps6ka3, Pnpla8, Gpat3, Cand1, Sirt6, Ctsl, Appl1, Jade2, Enho,
Sctr, Gga1, Tgm2, Cacna1c, Ppp3ca, Slc6a8, Dmwd, Smg9, Decr1, Alg2, Gipr, Rab39b, Pnpla7, Aida, Ttll6, Cdh23, Mier1, Fbxo10, Cimip6, Cebpb, Dgat2, Cul4a, Kmt2b, Atr, Il10rb,
Bbs4, Tcf7l2, Rab11fip5, Baiap2l1, Upf3b, Insyn2b, Hc, Ppp6c, Dnaja4, Mettl15, Hmgn3, Lcn2, Ucp3, Lepr, Grem2, Atp2a2, Mgat2, Ccl25, Syngr2, Mlx, Gcdh, Gga2, Jund, Cd300e, Hibadh,
Spata7, Enpp1, Clstn3, Spock1, Vcpkmt, Sqstm1, Derl2, St3gal5, Agl, Sgms2, Ide, Mboat4, Letmd1, Mstn, Gys2, Atp5mk, Pgr, Stox2, Ush1c, Or5b112, Cdc20, Pradc1, Slc7a11, Dynlrb2, Map3k1,
Ash1l, Sox17, Snrk, Dnajc19, Rexo2, Epb41l1, Sval1, Kbtbd2, Nqo1, Zfand3, Dnajb7, Lipn, Syk, Ccdc57, Hadh, Onecut1, Mtss2, Wrn, Gck, Kdm3a, Pcsk2, Gngt2, Nsf, Slc38a2, Xkr5,
Cdk5rap3, Ppp5c, Trim56, Arfgef3, Gpr142, Mlxipl, Fabp5, Gpc4, Ptf1a, Ildr2, Akr1d1, Dhtkd1, Sec31a, Hsf1, Tpo, Krt80, Ap1s2, Zgpat, Akap9, Rad1, Rint1, Oprm1, Lyst, Dguok, P2ry13,
H1f10, Stk33, Bub1b, Daam2, Hecw1, Pik3c2a, Hprt1, Rps6kb1, Gstm6, Itgb8, Slc6a6, Gc, Fbxo30, Zfp219, Dgkd, Irf8, Adar, Acadl, Cd5l, Metap1, Ttll10, Epm2aip1, Btg2, Itga11, Ppm1a,
Slc30a2, Laptm4a, Gimap6, Mtf1, Kctd7, Ces1g, Becn2, Foxa1, Csnk2a2, Arx, Nudcd3, Tnip1, Dsc3, Npc1l1, Bltp1, Nr1i3, Akt2, Bscl2, Abhd5, Col18a1, Sptssb, Phkb, Pfkm, Pcsk1, Insm2,
Pitx3, Slc2a4, Sp5, Ank2, Hrh3, Spry4, Cacna1s, Cyp17a1, Bcat2, Clvs1, Tulp3, Pofut4, Pthlh, Sp6, Trim37, Ppp1r35, Adora2b, Fam217b, Socs2, Snap25, Kcnb1, Eid2b, Tcerg1l, Rmi1, Col5a3,
Mtnr1b, Rnf123, Duoxa2, Capn12, Immt, Emc4, Elmo1, Gnas, Efna4, Mir375, Nadk2, Parp2, Slc43a2, Nr1h4, Adgrf5, Exoc6b, Foxa3, H6pd, Pigc, Zdhhc4, Sgk3, Fezf2, Ttbk1, Dtx1, Atp5mc2,
Mfap2, Retn, Gbp2, Htr7, Kntc1, Cav1, Nfatc4, Eif4ebp1, Enpp5, Shisal1, Acacb, Cidea, Klhl32, Itgb2, Fam186b, Sim1, Ins2, Gfpt2, Ing5, Gga3, Pdzd2, Cyp4f16, Traf3, Creb3, Iqce,
Tnfaip1, Ghsr, Pitpnc1, Gpc3, Npm3, Ydjc, Ephb4, Ipo11, Emc10, Wdr53, Ddr2, Or4m1, Vipr1, Ctsm, Nampt, Blcap, Scg5, Sh2b1, Slc22a5, Cacna2d1, Myd88, Smc6, Trps1, Htr2c, Irag1,
Wdr36, Hsf2bp, Rnps1, Ociad1, Rgp1, Mir10b, Tbc1d1, Itprid2, Men1, Tnf, Sms, Itch, Jmjd4, Cnot3, Dhx30, Siva1, U2surp, Gbe1, Ikbke, Ss18, Vegfb, Mgmt, Hnf1b, Adora2a, Pla2g2e,
Angptl3, Ggps1, Wwp1, Arv1, Cyb561, Pcgf1, Oas1g, Gpr68, Eepd1, Lonrf2, Clpp, Arrdc1, Myo5b, Dbn1, C1qtnf5, Tspan18, Agpat4, E2f1, Ube2w, Tubb4a, Sertad2, Bzw2, Nfe2l2, Cd52, Slc13a5,
Pdcd1lg2, Slc50a1, Abcb4, Stx18, Pacsin2, Trex1, Eif4g1, Hsd17b8, Trmt2a, Haao, Jak1, Zfp251, Mbd5, Pgam5, Terf2ip, Ager, Crebbp, Tlr2, Rgs10, Mrap2, Arhgef10, Nt5dc1, Plac9, Gh, Runx2,
Creg2, Asb7, Macrod2, Ero1b, Rbm4, Ptprm, Serpine1, Pdk4, Elapor1, Abca7, Ptp4a3, Cdv3, Foxi2, Elovl5, Chrm3, Spag7, Rfxap, Eif2s1, Scube3, Adra1b, Cstf3, Dnajb3, Tg, Ces1d, Zbtb22,
Isl1, Adgra1, Gad2, Sebox, Rpl13a, Mrps25, Pde10a, Acyp1, Slc5a2, Mrm3, Mark3, Nek2, Irgm1, Tafa2, Bcl11b, Exosc3, Rtn2, Nme7, Myo7b, Pdia6, Ap1m2, Ccl2, Loxl1, Gtpbp10, Esr2,
Gprc6a, Hsf2, Rrm2b, Lrp6, AU021092, Marchf3, Manf, Abhd12b, Nagk, Nsun2, Lactb, Cacnb2, Dnmt3a, Slc17a9, Klhdc10, Usp32, Tbr1, Pparg, Ap3s1, Tars3, Fgfr2, Abhd16a, Plaat3, Far2, Umod,
Tent5a, Spryd4, Rpap3, Brd2, Hells, Nrxn1, Smc5, Slc12a1, Entpd5, Atp8a2, Abcg1, Phpt1, Chp2, Grik3, Nmu, Pik3r1, Rap2b, Spag4, Ppp2r1b, Irs4, Pck1, Cinp, Poc1a, Sdha, Prlhr,
Dsg2, Trappc9, Pate4, Mtx2, Bbs12, Pkn1, Ucp2, Lclat1, Kcnk16, Pkd2l2, Bcs1l, Irs2, Ncoa5, Apoe, Gper1, Arhgap17, Insig1, Nos3, Mbd2, Paox, Pip4k2c, Mafa, Mark4, Gatm, Pdp1,
Igfbp3, Sod2, Akr1b8, Syne3, Hunk, Rad21l, Trh, Nmur2, Abtb1, Aldh1b1, Lpin1, Samd4, Lep, Sik2, Rgs2, Il2ra, Nuak2, Ranbp10, Chrdl1, Setd4, Kcnn4, Hadha, Phox2a, Cox7c, Rbm39,
Mpc2, Scml4, Uchl4, Nxn, Slc46a1
